Gene set: hip dislocation
Species: Homo sapiens
Database: Harmonizome dataset HPO Gene-Disease Associations
Description: Displacement of the femur from its normal location in the hip joint. (Human Phenotype Ontology, HP_0002827)
Link: http://compbio.charite.de/hpoweb/showterm?id=HP:0002827
Set type: phenotype
Association: gene-phenotype associations by mapping disease genes to disease phenotypes
Measurement: association by data aggregation

Genes (71):
- GLRA1 (glycine receptor alpha 1)
- COL6A2 (collagen type VI alpha 2 chain)
- ERCC1 (ERCC excision repair 1, endonuclease non-catalytic subunit)
- SMOC1 (SPARC related modular calcium binding 1)
- DHODH (dihydroorotate dehydrogenase (quinone))
- EIF2AK3 (eukaryotic translation initiation factor 2 alpha kinase 3)
- CD96 (CD96 molecule)
- COLEC11 (collectin subfamily member 11)
- RBM8A (RNA binding motif protein 8A)
- HSPG2 (heparan sulfate proteoglycan 2)
- EXOSC3 (exosome component 3)
- GNPTAB (N-acetylglucosamine-1-phosphate transferase subunits alpha and beta)
- PORCN (porcupine O-acyltransferase)
- PIEZO2 (piezo type mechanosensitive ion channel component 2)
- OFD1 (OFD1 centriole and centriolar satellite protein)
- C12orf57 (chromosome 12 open reading frame 57)
- ARNT2 (aryl hydrocarbon receptor nuclear translocator 2)
- FLNA (filamin A)
- EYA1 (EYA transcriptional coactivator and phosphatase 1)
- HOXA11 (homeobox A11)
- FIG4 (FIG4 phosphoinositide 5-phosphatase)
- ZC4H2 (zinc finger C4H2-type containing)
- CUL7 (cullin 7)
- COL6A3 (collagen type VI alpha 3 chain)
- GJA1 (gap junction protein alpha 1)
- DDR2 (discoidin domain receptor tyrosine kinase 2)
- GDF5 (growth differentiation factor 5)
- COL2A1 (collagen type II alpha 1 chain)
- KANSL1 (KAT8 regulatory NSL complex subunit 1)
- MYH3 (myosin heavy chain 3)
- TPM3 (tropomyosin 3)
- SF3B4 (splicing factor 3b subunit 4)
- GSC (goosecoid homeobox)
- PYCR1 (pyrroline-5-carboxylate reductase 1)
- GLI3 (GLI family zinc finger 3)
- SHROOM4 (shroom family member 4)
- MKKS (MKKS centrosomal shuttling protein)
- B3GALT6 (beta-1,3-galactosyltransferase 6)
- COL1A2 (collagen type I alpha 2 chain)
- POMT2 (protein O-mannosyltransferase 2)
- THRA (thyroid hormone receptor alpha)
- PUF60 (poly(U) binding splicing factor 60)
- SLC35A3 (solute carrier family 35 member A3)
- COL1A1 (collagen type I alpha 1 chain)
- RNU4ATAC (RNA, U4atac small nuclear)
- CHRNG (cholinergic receptor nicotinic gamma subunit)
- CHRM3 (cholinergic receptor muscarinic 3)
- UBE3B (ubiquitin protein ligase E3B)
- ZNF469 (zinc finger protein 469)
- COL6A1 (collagen type VI alpha 1 chain)
- ALDH18A1 (aldehyde dehydrogenase 18 family member A1)
- RECQL4 (RecQ like helicase 4)
- MBTPS2 (membrane bound transcription factor peptidase, site 2)
- KMT2D (lysine methyltransferase 2D)
- B3GAT3 (beta-1,3-glucuronyltransferase 3)
- RYR1 (ryanodine receptor 1)
- ATR (ATR checkpoint kinase)
- TPM2 (tropomyosin 2)
- SOX9 (SRY-box transcription factor 9)
- DHCR7 (7-dehydrocholesterol reductase)
- EIF4A3 (eukaryotic translation initiation factor 4A3)
- KIF22 (kinesin family member 22)
- ATP6V0A2 (ATPase H+ transporting V0 subunit a2)
- KAT6B (lysine acetyltransferase 6B)
- FLNB (filamin B)
- WNT7A (Wnt family member 7A)
- NSDHL (NAD(P) dependent 3-beta-hydroxysteroid dehydrogenase NSDHL)
- OCRL (OCRL inositol polyphosphate-5-phosphatase)
- ACTA1 (actin alpha 1, skeletal muscle)
- MYH8 (myosin heavy chain 8)
- SELENON (selenoprotein N)
